Tfap4 (transcription factor AP4) (part 1 of 3)
Mus musculus, TFLink, small- and large-scale evidence

Targets (10100):
Camk2b, Snapc1, Ddx20, Nkiras1, Ube2ql1, Ebf3, Eipr1, Pebp1, Actr6, Thoc3, Ehd2, Bcl7a, Tdp1, Arf4, Phldb3, H1f1, Asap2, Tesk2, Prn, Itfg1, Tmem86a, Dennd5b, Lrrk2, Tdrd3, Nfix,
Stk17b, Sos2, Prr7, Slc39a14, Smagp, Morn5, Niban3, Gnaz, Snx5, Eif4e3, Wdr31, Sdf2l1, Psmc5, Epm2a, Tmem19, Spcs3, Flywch1, Nlk, Marchf2, Ca2, N4bp2l2, Nav1, Rpl5, Rreb1, Cfap119,
Cfdp1, Clock, Gpsm1, Abcb8, Zfp280b, Rpl18a, Taco1, Cep170, Flt3l, Nmnat3, Ranbp6, Morn2, Cd47, Rai1, Nudt2, Abi2, Prdx3, Mdm4, Cycs, Slc75a1, Clns1a, Sntg2, Psmd5, Ggn, Tcof1,
Eif4g1, Adgra2, Jtb, Depdc7, Tsc22d1, Phyh, Foxp4, Bbs12, A930002H24Rik, Vwa2, Ube2q2, Zfp281, Paox, Pqbp1, Dis3l2, Clstn3, Unkl, Sdcbp2, Thap1, Peak1, Mettl1, Ell, Taf10, Amot, Man2a2,
Sem1, Arhgap11a, Ccdc167, Rasl11b, Med10, Tmem165, Zfp707, Jkamp, Ddah2, Adsl, Gng7, Zcchc8, Parpbp, S100pbp, Usf3, Virma, Fam149b, Pura, Gm20696, Prdm11, Tbp, Gmds, St6galnac3, Morf4l1, Sh3kbp1,
Bmp2k, Zbtb26, Gmeb2, Hgsnat, Yif1b, Uba5, Mettl6, Rbm34, Cenpk, Pvr, Pwwp2b, Cmpk1, Zfp664, Ndufv3, Nuggc, Anks3, Yjefn3, Cdc123, Rnf166, Sub1, Lhx4, Etaa1, Nek3, Calu, Snx12,
Rnf216, Edrf1, Dynlt1, Rasa4, Naa20, Mtx1, Pik3r4, Psen2, Wdr54, Seh1l, Crls1, Acot1, Tigd2, Agk, Nubpl, Fbxo28, Xrcc1, Vmac, Nup155, Arrdc2, Nvl, Thap7, Gtf2h3, Kif1b, Apc,
Eeig2, Ltv1, Fam53a, Tspan4, Mcm3ap, Gpr137b, Ccnc, Traf3ip3, Mrpl9, Pold1, Cst3, Cpap, Ggps1, Vps4a, Reps1, Slc18a2, Slc6a6, Fzd9, Tada2b, Klhl26, Nars1, Tmem50a, Ints3, Dnmt3a, Rbm45,
Rap1gds1, Luc7l2, Mrpl37, Fyco1, Lsm12, Strn3, Uros, Ppfia1, U2surp, Unc45a, Cox20, Dcun1d4, Rpl18, Hnrnpk, Homer1, Rpap2, Cdk13, Rbpj, Sumo1, Cfap97d1, Klhdc1, Vdac1, Abraxas2, Tatdn3, Trib3,
Ap1s1, Rplp1, Zfp398, Slc25a26, Lsm6, Mgat2, Hus1, Gfi1b, Clcc1, Mllt1, Mmp11, Brd3, Rtcb, Gna11, Ifi213, Smc5, Zfp369, Rhot2, Tecpr1, Paqr3, Armcx5, Tpp1, Ccdc138, Pex26, Nprl2,
Gle1, Xrcc2, Pigk, Rhbdd1, Arhgap21, Birc2, Btrc, Pwwp2a, Gpr75, Ube2e3, Aif1l, Pde6d, Cnbd2, Ssh2, Ints6, Fbxo47, Idua, Ubald1, Dhodh, Hspa2, Trbj2-1, Ntrk3, Nudt17, Lyrm9, Trip10,
Eif1b, Dazap1, Mpv17l, Kdelr2, Impdh1, Gimap7, Tsn, Ap3s1, Il3ra, Smndc1, Fgfr3, Mms22l, Zfp994, Vgf, Znrf3, Tradd, Rrbp1, Piga, Sbf2, Ticrr, Phospho1, Nampt, Tmem51, Pdk1, Hjurp,
Prpf31, Mzb1, Clpb, Cstb, Nol8, Tanc2, Srl, Mapk8, Bmp7, Axin1, Pacs1, Lyrm4, Cnpy4, Rps28, Llgl1, Slc51b, Clip2, C1ql1, Ncbp2as2, Hnrnph3, Ap4m1, Trp53inp1, Ing2, Nedd4, Arhgap22,
Abcg4, Kif1c, Tspan32, Dpy19l4, Bud13, Siah1a, Susd4, Slc9a8, Tmem219, Gemin4, Fam76a, Slpi, Got2, Nudt7, Palb2, Arrdc1, Usp32, Rdh11, Ube2g2, H2ac18, Sema5a, Tlcd2, Stk26, Clcn3, Hsp90ab1,
Adgre5, BC049762, Prelid3b, Mocos, Swt1, Cbx1, Gpr153, Ncdn, Orc5, Trnp1, Fhip1b, Mrps12, Plk5, Tmem208, Gata3, Ube2w, Itpr3, Dis3, Dph3, Bnip3l, Cox7a1, Uck1, Msrb2, Ctr9, Odf2,
Tm2d1, Kcnk5, Mmd, Ift25, Ccdc57, Slc37a3, Lcp2, Uvssa, Sf3b6, Pfas, Abhd17a, Msl1, Siah1b, Ccng2, Gimap5, Trmt10c, Laptm5, Fn3k, Tzmp1, Txnrd1, Rps6kb2, Ilkap, Gmpr2, Acly, Disp2,
Cct7, Pierce2, Nlgn2, Rnaset2a, Cul2, Arhgef7, Sppl3, Ppcs, Cmtm6, Acy1, Zc3h14, Pprc1, Herc3, Gnpnat1, Smyd3, Trim39, Exoc5, Trappc13, F2r, Mlx, Rtkn2, Setd7, Aspscr1, Ppp1r12b, Rcan1,
Chst11, Pitpnb, Eif5, Actl6a, Cd24a, Plekhj1, Coa7, Ube2s, Pgrmc1, Elavl1, Atp5f1d, Siglecg, Setd1a, Syngr2, Ticam2, Mon1b, Tbc1d31, Vps26a, Vgll3, Bcl6, Tmie, Cd82, Tpgs1, Ints12, Dars1,
Slc25a20, P2ry10, Ldb1, Tmem68, Nudt5, Glg1, Tmtc1, Gbe1, Mocs3, Zranb1, Wdr43, Atp5mc2, Serpinb6a, Zfp128, Cox6c, Ccdc82, Rgs7, Abcb1b, Nckap1l, Rpgr, Layn, Fan1, Nr2c2ap, Soat1, Mkrn2,
Fmo5, Mprip, Ino80b, Spring1, Rarg, Mcm10, Cd99l2, Tmem154, Casp8ap2, Slc41a2, Dhx29, Nt5e, Arhgdia, Lcor, Srsf10, Wdr1, Stpg2, Dmac2l, Setx, Smg6, Zfp385a, Ndc1, Med27, Mrpl15, Alyref,
Arl15, Slc9a6, Aacs, Xpo4, Rabepk, 2310022A10Rik, Slc71a2, Hdhd2, Rrp8, Evi2b, B9d1, Mier2, Hddc3, Irf1, Pigm, Avl9, Cisd1, Tarbp1, Dcun1d1, Smim20, Zfp386, Sptlc1, Atp6ap1, Sec61a1, Cmc2,
Inpp5e, D930048N14Rik, Lsm1, Ddt, Zranb3, Exosc4, Smarca5, Slc68a2, Tmed1, Cdca7, Pde4a, St3gal6, Adnp, Rab2a, Gm10840, Msantd1, Mrpl50, Cyp20a1, Esyt1, Klhl22, F11r, Zcchc10, Zfp597, Sorcs2, Slc30a6,
Sec14l2, Yeats4, Usp18, Cep85, Kmt5c, Rnf34, Dbndd1, Ambra1, Cpne1, Ptbp3, Arf1, Cd2, Hs2st1, Paip1, Mrpl30, Vipas39, 2010109A12Rik, Phax, Anxa11, Scmh1, Srr, Hspa8, Trim46, Zbtb38, Sp4,
Srrm2, Kdm4c, Prxl2c, Hsd17b8, Dscc1, Mims2, Adprs, Pcmt1, Kif24, Ttc9b, Deaf1, Kdm5c, Aida, P4htm, Eif2ak4, Zswim8, Bcl2, Rmi1, Vezt, Etv5, Pkm, Zmynd11, Slc31a2, Hars2, Lpcat1,
Psmd11, Zfp275, Gnpda2, Tm2d2, Dhx40, Gtpbp10, Vps8, Dok2, Kif3c, Galk1, Lztfl1, Tmppe, Hoxa6, Akt2, Ubr1, 9430015G10Rik, Tirap, Crtam, Tbck, Wdr36, Thada, Usp31, Cnnm4, Zfp771, Ss18,
Dynlrb2, Mrpl2, Fbxw11, Fancc, Zfp189, Yipf2, Kcnc3, Fkbp5, Nufip2, Golgb1, Dcun1d5, Amz1, Pdp2, Zfyve19, Gm9958, Id1, Fra10ac1, Acadm, Snapc3, Phf20, Tigd5, Mfap1b, Afap1, Prickle4, Aff4,
Pgm1, Prkar2a, Hsp90b1, Sp9, Lnx2, Atp6v1g2, Cnih1, Setd6, Chd4, Acox3, Ccnq, Exosc1, Tgif2, Plekha8, 2610021A01Rik, Smarcc2, Rbm15, Crip1, Xkr8, Supt16, Tomm34, Ift81, Rad17, Akap8l, Smpd4,
Herpud1, Lrrc73, Racgap1, Synj1, Limk2, N4bp3, Atm, Arfgef2, Nhp2, Trabd, Zfp251, Brip1, Ythdc1, Atp13a3, Drg2, Scrib, Ift57, Ccdc124, Tmem221, Tulp3, Prkar1b, Ptgdr2, Mok, Tlcd1, Ccdc181,
Anln, Hacl1, Tmbim1, Trappc6a, Rab35, Exoc3, Acbd4, Itgb1bp1, Arl14ep, Srsf5, Kntc1, Cbx2, Haus3, Kcna2, Slc22a15, Ttk, Bach2, Srrd, Dennd1a, Hnrnpa0, Lhx3, Kif23, Slc25a1, Nuak1, Ptpn22,
Dnajc14, Tchp, Fitm2, Grb2, Fam114a2, Zdhhc12, Tpra1, Ap1b1, Rangap1, Psmb9, Med13, Htatsf1, Mbd3, Itga6, Ipp, Polr3gl, Lrrc47, Polr3c, Tmx3, Ywhah, Tmem53, Fcmr, Scfd2, Rcor3, Aggf1,
Pdzd4, Zfp207, Mthfsd, Ahi1, Chpt1, Lif, Lamtor5, Trbv19, Tmem222, Rrp15, Nanos1, Lhpp, Tor4a, Osbpl8, Mrpl32, Cdc25b, Fahd2a, Tmeff2, Nfx1, Shmt2, Commd5, Unc119, Esrra, Tsc2, Spag1,
Arhgap29, Pus7, Ints5, Haus1, Nnt, Mrrf, Hoxb9, Itpka, Odr4, Neurl1a, Myl4, Smim14, Spryd7, Utp14b, Ccl27a, Tmem145, Cage1, Oxr1, Ap2b1, Sox8, Timm17a, Tgds, Arhgap20, Rbck1, Rsph3a,
Dcun1d3, Ccnyl1, Dnajc18, Nap1l4, Pigu, Ppp4r3a, Katnb1, Pms1, Parp10, Smpd1, Ppfibp1, Bud31, Slc25a39, Cln6, Mims1, Thap11, Med7, Tmem127, Tent4b, Ydjc, Armc6, Mlycd, Gm10643, Lmbrd2, Dync2i1,
Pcdhgc5, Dcaf12, Btbd7, Gspt2, Golga3, Rabif, Tmem18, Arl6ip6, Mdc1, Atp5f1a, Dnph1, Ankrd24, Golga2, Fto, Acvr1c, Smim1, Zfand5, Lemd2, Amdhd2, Vac14, Irak1, Srp19, Skp2, Med8, Cd200,
Cfap206, Cdc50a, Fpgt, Atp8b2, Ucp2, Selenoo, Synrg, Gatad1, Rc3h2, Polr2h, Ifrd2, Fbxo34, Unc50, Brdt, Stat3, Gbp8, Gata3un, Ak6, Brat1, Pde7a, Ybx2, Them6, Arpc5l, Dusp8, Apbb1ip,
Fancb, Smim17, Fbxo30, Kif2a, Sh2b2, Nans, Nlrx1, Timm10b, Grwd1, Lypla2, Med1, Atp6v0a1, Rps3, Arhgef10, Rdh13, Mafk, Ube2v1, Eif2b2, Scyl3, Prpsap1, Zfp1, Mex3b, Gpr108, Wwox, Haus4,
Zfp235, Chchd1, Gpam, Galnt1, Aars1, Galk2, Rock1, Prelid2, Ip6k1, Dmxl1, Tmed5, Ndufa9, Zfp414, Ncoa7, Casp3, Cdc42ep3, Tmem248, Hilpda, Hps4, Celsr3, Dbndd2, Hsdl2, Mettl25b, Cdc16, Bcl2a1b,
Prep, Ola1, Ubr7, Cep162, Snx2, Ddx51, Clp1, Abhd6, Nr4a3, Pip4k2c, Fanca, Cct5, Uba6, Tjap1, Slc17a5, Zfp946, Tsnaxip1, Klf7, Elmod2, Rnf187, Tbc1d32, Sys1, Phykpl, Gabbr1, Sik1,
Cln5, Tpp2, Ccdc47, Rprd1a, Tk2, Fchsd2, Pdcl3, Rwdd2a, Rptor, Pex19, Syde2, Tanc1, Trp53rkb, Pigf, Melk, G3bp1, Adgrl1, Atf7ip, Kdm1b, Zkscan6, Ago2, Spc24, Nfkb1, Tmem230, Erich1,
Evl, Fnbp4, Rplp0, Ddost, Tnpo3, St8sia4, Macir, Sfmbt1, Scrn1, Clpp, Gm10762, Nsl1, Purb, Taf1d, Zmat2, Zbtb12, Gemin8, Kctd11, Cep78, Ensa, Ttf2, Retreg2, Atp5if1, Reep3, Sec22b,
Ndufb10, Mad1l1, Gdpd5, Nudt6, Timm17b, Tnfrsf18, Fnbp1, Ppp6r1, Rabl3, Zfp41, Ptges3l, Acox1, Cenpc1, Tax1bp1, Arl1, Mea1, Brf2, Gfpt1, Lrp10, Pik3cb, Sbf1, Ankrd12, Ppme1, Lrrcc1, Stard3nl,
C2cd2l, Mpp7, Psma4, Tamm41, Bahd1, Ramac, Tent5c, Cux2, Ift56, Cdkal1, Golim4, Ly86, Mideas, Dph7, Tsc22d2, Optc, Pole4, Slc35a3, Med15, Hcls1, H2bc7, Rara, Vps41, Rpl21, Tppp,
Selenof, Phf3, Fkbp3, Cish, Gfod1, Camsap3, Kcnc1, Umps, Coq6, Itsn1, Uri1, Hook3, Morc4, Pcid2, Aldh7a1, Cdr2, Tnik, Micu1, Smim19, Plekhf1, Mbnl3, Asnsd1, Sar1b, Faim, Cradd,
Gm7008, Xpo5, Dhrs4, Ppil6, Idh3g, Nubp2, Ttll9, Naf1, Mfsd1, Sowahb, Wdr55, Emc1, Rab3ip, Camsap1, Rb1cc1, Zglp1, Zfp646, Pold4, Ube2m, Incenp, Cebpzos, Fbxo43, Neurl4, Mapk1ip1l, Rtf2,
Fndc3c1, Rcor2, Ctcf, B3galnt2, Cox14, Rad51ap1, Rps6ka3, Amigo2, Snx16, Gm28043, Atg16l2, Nip7, Hspa13, G0s2, Mtm1, Susd3, Cdc42ep4, Gm9925, Sdc4, Ndufc2, Gfra1, Fbxl8, Ddx42, Rcl1, Rnf169,
Rpe, Erlin2, Krtcap3, Gabpb2, Mycbp, Stradb, Adamts4, Gtf3c4, Gem, Slc4a7, Fkbp1b, Iqch, Ankmy2, Ociad1, Asap3, Msh6, Hid1, Tmem8b, Emc7, Gba2, Uqcr10, Ttc27, Smurf1, Epb41l2, Vta1,
Anp32e, Man2c1, Exoc1, Ccdc71, Mgat5, Tgfbr1, Npm3, Pdpr, Stam, Mixl1, Acat1, Fgf22, Cab39l, Zfyve21, Zfp871, Pkib, Gm20661, Notch1, Alkbh4, Prdm9, Nap1l1, Atp5mj, Cep85l, Jak1, Ccdc77,
Entpd5, Mtmr10, Cnih4, Serinc4, Marveld2, Pstpip1, B4galt5, Rad9b, Mark3, Nsg2, Rbbp8, Sccpdh, Hdac4, Mndal, Hdac1, Tnfaip8l1, Smarcd2, Zfp593, Wapl, Rbak, Diaph2, Gm10032, Entrep1, Grhl1, Wnt5b,
Rmc1, Tmem63b, Rasa1, Tab1, Jmjd6, Gadd45a, Tmem263, Grk4, Mapda, Otud6b, Nhlrc2, Ndrg1, Ikzf2, Lfng, Khnyn, Pogk, Tef, B930094E09Rik, Decr1, Asphd1, Rsf1, Tbc1d2, Pot1b, Clcn2, Ttf1,
Xrn1, Ripk1, Krtap19-9b, Rest, Bloc1s3, Espl1, Rtca, Drc3, Klhl12, Romo1, Pxk, Rhof, Ankrd37, Gng10, Ino80, Smg5, Mfsd11, Adam22, Luc7l, Dym, Fzd7, Nolc1, Afg2a, Emc3, Nt5c,
Mpnd, Bcas2, Stk4, Pola2, Abcc10, Tmem168, Mgarp, Qtrt2, Csk, Stk11, Tmcc3, Ash2l, Luzp1, Igsf11, Ube2e1, Nfe2l2, Taf3, Flcn, Fam221a, Cenpf, Fahd1, Tubd1, Ebna1bp2, Mcee, Pax7,
Tmem33, Cacng3, Klhdc2, Fam199x, 2610318N02Rik, Meig1, Mrps17, Hmgb1, Mrpl45, Tfpt, Parm1, Mecr, Lias, Prdm1, Bltp1, Lss, Thoc7, Ncaph2, Rcc1l, Polk, Mrgpre, Rnf2, Zfp729a, Spaca9, Psmc3ip,
Tmem69, Rad51, Psme3ip1, Csnk1g3, Gys1, Pgbd5, Cdca8, Rbl2, Adap1, Rps27l, Gdnf, Nabp1, Onecut3, Flot2, Atg101, Atxn7l1, Ccni, Mt1, Tmem117, Arhgap24, Med24, Orc4, Igf2r, Sh3bp4, Polg,
Mia3, Grcc10, Polr1c, Pcbp1, Misp3, Zfp933, Efna3, Gamt, Ipo8, Ipo11, Cbx5, Fbxl21, Abhd16a, Tfam, Ptprn2, Pfn2, Snrpf, Rab36, Pou2f2, Fat1, Slc25a30, Bcl2l13, Rnpepl1, Eci1, Cbx8,
Cd59b, Donson, Fas, Zc3h10, Dennd1b, Gusb, Rap1gap, Lck, P2ry1, Yipf6, Acad12, Asb7, Alkbh5, Rad21, Ccdc30, Gid4, Ppp1r15b, Ipo7, Dbf4, Ezh2, Zfp956, Trmt9b, Cep70, Dtd2, Ccdc88b,
Urgcp, Tk1, Baz1b, Bax, Rbm33, Kat7, Slc43a2, Eed, Slmap, Itch, Lamp1, Odad1, Tmem14a, Cept1, Yrdc, Acot9, Ube2a, Polr3a, Kpna3, Tent2, Smc3, Zfp687, Ikbkg, Trim68, Bcdin3d,
Pycr1, Tmem43, Zfp661, Ndufa7, Hook2, Zeb2, Stk38, Tcerg1, Rab1a, Sqor, Comt, Camsap2, Iqcb1, Tes, Sgsm3, Macroh2a1, Fam120c, Dlx2, Rab10, Pgp, Ypel1, Atp10d, Fgd6, Ccdc87, Golm2,
Cbs, Ppt1, Pnpt1, Mterf3, Smpd5, Cep120, Zfp668, Bbs7, Dmwd, Zfp566, Fgf21, Rps17, Zfp217, Habp4, Psmb8, Cog8, Rfx1, Pgrmc2, H2bc18, Sertad2, Dpp9, Lap3, Ccdc171, Hyal2, Tspyl2,
Ssh3, R3hcc1l, Pitrm1, Rbsn, Inf2, Ruvbl1, Dll3, Brd10, Tmem143, Rps18, Klhl28, Pgap3, Polr1h, Proca1, Alad, Ogdh, Mcm4, Gpr137, Hps6, Gorab, Xpnpep3, Muc1, Tmem39a, Susd6, Afdn,
Stx4a, Ubxn8, Abtb2, Smc2, Eea1, Art2b, Spns1, Rab34, Tbl1x, Itpkc, Cblb, Supt5, Hsd17b4, Pak2, Ptgr3, Rab11fip2, Lrmda, Tasp1, Rsrp1, Clcn5, Golt1b, Tmem160, Copb1, Fdxacb1, Galnt10,
Gpat4, Zswim9, Eif3a, Adss2, Mapk7, Wars1, Ddrgk1, Gnl3, Hibch, Pitpnm1, H2-Ob, Btbd6, Letm2, Kif16b, Nek9, Cox6b1, Zc3h11a, Adamtsl2, Sipa1, Tff1, Irak3, Gnb2, Dyrk1a, Evi5l, Fibp,
Taok2, Dlat, Zfp706, Ttc33, Tox, Mark4, Arl6ip5, Kif14, Gatb, Usp35, Pip5k1c, Gnptg, Meiob, Ccdc85b, Gm10382, Miga1, Idh3a, Renbp, Lama5, Lax1, Trpc1, Psmc1, Spa17, Akap1, Creb1,
Gse1, Vps50, Pes1, Hemgn, Polr2d, Dus4l, Rbm18, Neil1, Cnnm3, Tbc1d7, Rnf213, Rab3d, Rasl10b, Ubn2, Zfp46, Nucleolin, Adamtsl4, Nt5c2, Unc13d, Slc37a1, Cep290, Snx19, Rpgrip1l, Swap70, Sfxn5,
Nle1, Gan, Bri3, Lsp1, Scp2, Tmem129, Kri1, Ist1, Mrpl58, Pgpep1l, Rpl9, Epb41l5, Enah, Ube2g1, Med13l, Yod1, Uqcc5, Fbxw7, Zfp764l1, Elmo2, Crtap, Ccdc13, Gm9903, Fyb1, Tubgcp6,
Emsy, Xrcc5, Adck2, Rfxap, Robo3, Eftud2, Cotl1, Tmem191, Sh3bgrl3, Xpc, Atg7, Thnsl1, Zbed4, Ccdc85c, Mpg, Gpalpp1, Cirsr, Wnk4, 9530068E07Rik, Gsn, Tmed10, Cacfd1, Pcyox1l, Zfp644, Rrp12,
Srp72, Kcnb1, Ebi3, Emg1, Spry4, Cry2, Kcnn4, H1f4, Idh1, Insr, Usp6nl, Rtbdn, Mzt2, Plekho1, Itprip, Map3k4, Xpot, Eif4enif1, Cbfa2t2, Scamp3, Sult2b1, Rab40c, Tox2, Cdc42, Eva1c,
Entpd6, Cep44, Cacnb1, Abraxas1, Ankhd1, Brcc3, Mybl2, Gm28036, Eny2, Thap2, Cnot6, Inka1, Ccnf, Rnf19a, Pilrb1, Tmem79, Srp14, Wsb2, Gpr146, Kif5b, Copg2, Xndc1, Tmem126b, Kifap3, 4933430I17Rik,
Zscan2, Akr1a1, Man1a2, Chchd3, Nol3, Nod2, Ggnbp2, Dnaaf5, Hnrnpa1, Parl, Wdr89, Acad10, Myorg, Myo5a, Ints14, Ears2, Cwc15, Arb2a, Psat1, Senp1, Psd4, Ssbp1, Smim13, Zfpl1, Eef1akmt4,
Iqsec2, Gtf3c1, Actr10, Esd, Reep4, Gm20517, Rsu1, Ggnbp1, Rgs2, Vegfa, Atp6v0d1, Slc25a17, Tbc1d14, Ttc3, Eid1, Lgi4, Hps5, Arl6, Retreg3, Tomm5, Rab13, Arpc1b, Ddx52, Cdc14a, Tcf4,
Nsmf, Mrpl42, Oxa1l, Psma5, Pcsk7, Actr1b, Tsen2, Spin1, Mis12, Dcaf4, Gpr132, Sfxn3, Tmub2, Nop16, Zfp949, Nphp3, Nxt2, Tpcn2, Trmt6, Fam117b, Tgfb1, Ykt6, Kifc2, Hs6st1, Sesn3,
Gpr162, Cmas, Washc1, Sytl1, Manbal, Mapk14, Pla2g15, Hdac5, Castor1, Myo7a, Mgat4a, Ptpn21, Hmgcs1, Slc30a3, Cand1, Aldh16a1, Jarid2, Slc38a8, Slc29a1, Slc25a42, Ikzf3, Cnot3, Lrch1, Tube1, Stard9,
Pink1, Rpap3, Cdkn2a, Slc9d1, Zfp703, Apeh, Zik1, Hnrnpm, Casd1, Rassf3, Itpkb, Dvl3, Uso1, Bcl2l12, Anapc4, Lars2, Lrrc1, Plcg1, Csnk1g2, Traf1, Dbnl, Synj2, Chd6, Mycbpap, Dhrs11,
Rsbn1, Crabp2, Fam50a, F8a, Kyat1, Cdc7, Farsa, Nkrf, Med20, Nkd1, Ufm1, Arl4a, Rhob, Txndc17, Vps18, Pgs1, Garre1, Rpl32, Rint1, Dcp1b, Gk5, Snx22, Amd1, Zfp622, Phpt1,
Gm49486, Cdk17, Park7, Pola1, Rab2b, Mettl9, Twsg1, Tmem135, Zkscan14, Ska2, Ciao2b, Plpp5, Uqcrb, Sun1, Fam220a, Mtrr, Gm28047, Pla2g12a, Dcps, Mrpl47, Gga2, Lyn, H2ac4, Sos1, Mvp,
Acvr2a, Inca1, Necap2, Aig1, Slc38a9, Cobll1, Zxdc, Vrk1, Mad2l1bp, Ktn1, Ash1l, Ppib, Rbm39, Gcc1, Bbs4, Runx3, Edaradd, Pck2, Tmem192, Nucb1, Rrp36, Det1, Ap2s1, Poglut1, Fam133b,
Elp5, Mlh1, Chtf18, Zkscan17, Fnip1, Sf3a2, Sgcb, Ckap5, Shf, Rplp2, Neurl2, Thyn1, Mob3b, Dctn4, Cacna1g, Lipe, Thrap3, Bsdc1, Otud4, Coa6, Ugdh, Tfrc, Trim71, Vars1, Map1lc3a,
Cercam, Mtpn, Zfp180, Toe1, Rps9, Pskh1, Cyp46a1, Wscd1, Cfap298, Erlec1, Clptm1l, Sun2, Ralgps1, Proser2, Armc1, Tspan15, Gpatch8, Tbx3, Tbcb, Tardbp, Dmac2, Spef2, Suco, Paics, Mecp2,
Heg1, Nedd9, Pafah1b3, Snrpa1, Wbp11, Cd74, Plp2, Tank, 6430548M08Rik, Mesd, Tusc2, Eif2b5, Klf5, Dag1, E2f3, Gorasp1, Msx1, Klf2, Usp36, Otud3, Ero1b, Glis3, Ppih, Cbx4, Vps37b,
H2ac6, S1pr1, Iqank1, Tjp2, Cwf19l1, Rab3il1, Rfng, Slc12a2, Ndufa6, Ip6k2, Slc30a9, Cimap2, Gstt2, Fam229b, Tmem209, Zc3h18, Fmc1, Tet2, Lamp2, Adk, Wdhd1, Pde12, Brd7, Fez2, Ing4,
Urb2, Tedc2, Meis3, Rnf7, Prpf40a, Coq10b, Tmem218, Ccl25, Scaf11, Trim67, Rasgef1b, Itfg2, Pom121, Gadd45b, Gm29394, Wdr12, Prpf19, Gpatch11, Wdr38, Upf1, Thap3, Pcgf3, Gcsh, Ctbp1, Rbm7,
Rpl30, Abt1, Tmem214, Mrps5, Trappc11, Tspyl4, Snapc4, Cacnb3, Rasgrp2, Jade2, Spata7, Gtf2h1, Fip1l1, Szrd1, Brme1, Rars1, Rabep1, Blvra, Aurkaip1, Cd8a, Capns1, Ptger4, Slc72a1, Snx24, Nphp4,
Ttc41, Carhsp1, Psme4, Reep6, Srrm1, Sack1h, Fbxo38, Mettl2, Akain1, Rnf130, Bard1, Cyhr1, Pkn1, Herpud2, Ccdc69, Hspbp1, Mpdu1, Rad50, Zdhhc18, Tlk1, Ppan, Ccna2, Rnasek, Zfp574, Pwp1,
Sema6c, Txnrd2, Mx1, Cchcr1, Rftn1, Opn3, Alms1, Hipk2, Pts, Pecam1, Klf13, Or10aa1, Parp12, Trib1, Tbrg1, Zfp784, Gyg1, Cxcl2, Plppr2, Ephb3, Rnf115, Fscn1, D17H6S53E, Enoph1, Rpsa,
Ppp6r3, Miip, Hyou1, Tmem131, Mfsd8, Gpr85, Alkbh1, Dipk2a, Gde1, Suv39h2, Bcl3, Gpatch2, Nfs1, Dipk1a, Cfap210, Rps2, Pacs2, Nsf, Zfp959, Ptrh2, Gm10642, Aup1, Wdr37, Slc12a5, H13,
Tcea2, Tuba1c, Megf9, Usp48, Alg8, Tmem128, Psmd7, Tram2, Dhrs3, Zfp524, Foxp2, Rpl29, Ogg1, Snx9, Lsm10, Tent5d, Emc8, Hras, Nprl3, Kansl1, Tbc1d20, Lin54, Eef1d, Spag9, Tia1,
Taf1a, Exoc7, Vamp4, Chp1, Heca, Chd7, Pycr3, Ddb2, Tinf2, Crnkl1, Zfp940, 2700049A03Rik, Rock2, Tmem184b, Ptk2b, Zfp202, Igsf8, Alppl2, Col16a1, Kif3b, Tiparp, Cnot4, Apbb3, Ddn, Hnrnpf,
Bicdl1, Pphln1, AU040320, Abcc4, Klhdc4, Xkr5, Hey2, Gdf1, Ost4, Med29, Syce2, Ssr1, Nfyc, Trp53bp1, Pigq, Bod1l, Gak, Bbof1, Uckl1, Ermp1, Mbd5, Tmed2, Fam174a, Hsf1, Hmgxb3,
Bin3, Cryzl2, Gmppa, Pgd, H2ac23, Arl8a, Recql5, Tubb5, Pex1, Zdhhc21, Med28, Mmachc, Tcf7, Ptp4a1, Prss50, Dmac1, Fiz1, Lamtor2, P4ha3, Zfp866, Fmnl3, Sox4, Dbp, Kbtbd12, Nr2c2,
Bhlhb9, Dhrs9, Acin1, Ap3m2, Taf6l, Fancf, Gimap9, Kctd6, Zdhhc16, Obsl1, Prc1, Prdm4, Zfp623, Rab32, Cdc6, Ghitm, Dync1h1, Snrnp70, Elmo1, Aven, Sh2d3c, Myo1e, Dph1, Ptbp2, Ca11,
Airim, Tsnax, Riok3, Anp32b, Stim1, Aurka, Nrbp1, Pacrgl, Hspb6, Stk40, Dnal1, Agpat2, Chmp1b2, Bloc1s2, Il17rd, Znhit3, Ddhd2, Sh3bp1, Aamdc, Ccdc59, Arhgap30, Casp9, Brpf1, Daglb, Sorl1,
Asl, Me2, Nutf2, Rgs9, Acer3, Pxmp2, Exoc2, Abca17, Lin9, Lrrc75a, Them4, Samm50, Brd2, Herc4, Foxk2, Polr3g, Gmppb, Kifc1, Mavs, Bsn, Dnase1l1, Mypop, Tapt1, Acads, Prr12,
Ofd1, Unc5cl, Wrn, Zbtb17, Pgm2l1, Timm13, Cbfa2t3, Acp2, Adprm, Thumpd3, Gns, Skic8, Ddx11, Chmp7, Asns, Ripor1, Saxo2, Cdc42bpg, Gemin5, Zfp777, Wee1, Mphosph8, Prkag3, Snf8, Phf20l1,
Nipsnap2, Nup37, Ulbp1, Rpp40, Kansl3, Fundc1, Adss1, Umad1, Nab1, Fam120b, Zfp27, Borcs5, Urm1, Cep83, Smc6, Gtf2h5, Nsmce3, Reps2, Fbxo8, Zfp408, Spag4, Zfp329, Flii, Mdk, Hypk,
Dennd1c, Nfia, Sod1, Ankib1, Hccs, Zfp322a, Chrnb4, Glmp, Ehd1, Spink10, Tollip, Rnf114, Slc48a1, Moap1, Supt7l, Maneal, Wrap73, Alg14, Pusl1, Gramd4, Dok3, Zfp963, Zfp637, Psd3, Rasal2,
Vhl, Bahcc1, Mapk11, Ufsp1, Zfyve1, Sipa1l1, B4galnt2, Ppp2r5e, Spata1, Gale, Kiaa0895, Tbkbp1, Zfp113, Nup50, Polr3h, Zfp36l2, Hipk1, Zbed3, Bphl, Prkrip1, Fos, Ercc6l2, Cxcl10, Hgh1, Sin3b,
Cadm1, Plcb4, Tfip11, Smu1, Whr1, Mrps14, Fbxl6, Leng8, Msantd2, Pax5, Ccdc86, Gtf2h2, Gnas, Aktip, Degs1, Dgcr8, Mtmr12, Cramp1, Cwc22, 2810021J22Rik, Mturn, Fis1, Lemd1, Wrnip1, Elf4,
Junb, Tm2d3, Zfp607b, St3gal3, Lrrc28, Prkcq, Nipbl, H1f10, Zfp422, Gm6658, Adam17, Slc52a2, Mrps26, Trex1, Zfp407, Diablo, Slc37a2, Zfp692, Dnajb4, Akr1b1, Rcc2, Naaa, Metap2, Rpl11, Rom1,
Sertad3, Aph1c, Eif2b4, Dpcd, Ccdc93, Fdxr, Otud1, Mcoln3, Crebrf, Uhrf2, Katnip, Cd81, Tspan2, Sart3, Pacsin1, Dars2, Bcat1, Ankrd54, Lrrc56, Mfap1a, Ccdc184, Kctd3, Chst15, Ubl5, Sh3rf1,
Iqcg, Syne1, Nisch, Ahrr, Plagl2, Ebf2, Tamalin, Ndufa1, Hnrnpu, Med26, Zbtb46, Bbs1, Rigi, Chmp3, Ubfd1, Cdc14b, Pabpc1, Washc4, Capza2, Ect2, Ccl3, Hprt1, Rtn4ip1, Wdr76, G6pdx,
Hps1, Atg4d, Timm23, 4930550C14Rik, Evi5, Rnf146, Rab11fip1, Skap1, Ptpra, Gm28051, Tmem52, Gtf2a2, Coro1c, Psmc2, Ranbp3, Mia2, Rab11fip4, Chuk, Mms19, Wdr83, Sapcd2, Atp7b, Pnrc2, Rpl8, Ccnt1,
Hnrnpa2b1, Arpc5, Tars2, Rgcc, Acer2, Tasor, Atg4c, Slc33a2, Sephs2, Rhot1, Topors, Hace1, Clec2l, Mrps9, Hps3, Sec31a, Mtch2, Cib1, Dexi, Git2, Xbp1, AB124611, Mtss1, Cd2ap, Coa5,
Cyb5d1, Ccnjl, Ecd, Pi4kb, Scly, Synpo, Zfp266, Necap1, Arfrp1, Taf7, Irf2bp2, H2ac21, Sec23b, Pmm1, Rilpl2, Rangrf, Dld, 1110004F10Rik, Mrpl54, Add3, Slc49a4, Slc25a4, Ndufa10, Mvb12a, Fhl4,
Ap1g1, Snx18, Paf1, Tmem109, Snrpa, Lnpk, Igf2bp3, Exoc4, Asxl1, Fbxw9, Galr3, Sbk2, Ptbp1, Ncan, Pik3ap1, Ets1, Tcirg1, Map3k5, Pate2, Secisbp2l, Trpm7, Tars1, Prrg2, Pbx2, Rnf32,
Hopx, Man2b2, Neu3, Stag1, Gabpa, Psmd6, Poll, Pex11a, Map1lc3b, Fmr1, Rpl26, Slc5a6, Pbld2, Msi2, Pex11b, Cd151, Brca1, Olfml2a, Sarnp, A930003A15Rik, Aebp2, Klrb1c, Mad2l2, Polr2m, Fbxo44,
Plin2, 4933427D14Rik, Mlxipl, Rps10, Hyls1, Zzef1, L2hgdh, Plekha5, Nupr1, F8, Zfand2a, Sf3b3, Wasf1, Klf4, Epm2aip1, Mmadhc, Mterf2, Tmem25, Hspg2, Angel2, Dnm3, Dxo, B2m, Pfdn2, Aars2,
Tfdp1, Tbc1d15, Lrpprc, Fggy, Poldip3, Midn, Glce, Arhgef17, Fzd5, Dtwd2, Parp8, Sod2, Lipa, Ube2v2, Snu13, Os9, Rnf126, Nup210, Triap1, Shmt1, Azi2, Ccnj, Plaa, Scimp, Ddx10,
Mocs2, Dhcr7, Pik3r3, Cr2, Rapgefl1, E2f5, Dicer1, Mcl1, Phc2, Glt28d2, Ttc16, Rbm24, Rnf138rt1, Zc3h8, Klhl35, Ccdc88c, Cd55, Rad51ap2, Cdyl, Prepl, Dna2, Bmi1, Eefsec, Atf7, Fktn,
Bcar1, Bcl9, Six5, Gpr158, Zbtb2, Lmtk3, Fam89b, Ostm1, Dyrk2, Cope, Acsl4, Pard6a, Brms1l, Sorbs2, H2ac25, Drg1, Ccp110, Plk1, Mrtfb, Pard3b, Dennd3, Peli1, Trim37, Ift122, Sprn,
Pecr, Scyl1, Mif4gd, Atxn7l3b, Atp6v1f, H3c1, Zbtb45, Gga3, Fah, Pus1, Gin1, Dgke, Aldh9a1, Lrrc63, Dync2h1, Fastkd5, Utp3, Mfge8, Cenps, Ndufaf1, Efhc1, Setd3, Triobp, Tmem62, Ccne2,
Mipol1, Arid5a, Tmem97, Pard6b, Dda1, Prorsd1, Eef2kmt, Aifm3, Panx1, Ms4a4c, Tafa3, Coq3, Map2k7, Vcpip1, Itprid2, Tmem170, Izumo4, Tesk1, Syf2, Gnaq, Myd88, Ago1, Hirip3, Rrp1, Nemp2,
Rfx3, Ldlrap1, Chordc1, Rell1, Klhl36, Zfp84, Psme2, Ca13, Rps4x, Trim23, Gabarap, Scfd1, Kdm6a, Rps8, Bag1, Stmn1, Gatad2a, Nherf2, Atpaf1, Stt3a, Dynlt2b, Zscan29, Cd274, Utp11, Cklf,
Camkmt, Homer2, Ing1, Dhx38, Mindy2, Myo18a, Chd1, Glis1, 4930404H24Rik, Manea, Palm, Trappc4, 2210016L21Rik, Ppia, Atp6v1g1, Lrp11, 4933406P04Rik, Gm21974, Rps27, St6galnac6, Abcb9, Commd1, Anapc16, Mbip, Rph3al,
Slc6a9, Erh, Upp1, Rrp7a, Atf1, Tle3, Lhx2, Cab39, L3mbtl3, Pigyl, Lrrc14, Ubb, Slc10a3, Rab5if, Hp1bp3, Ppp4r2, Ppp5c, Tecpr2, Mark2, Pdha1, Ttll1, Scamp2, Pcbp2, Nhlrc3, Pno1,
Mmp9, Il2ra, Atp11a, Tubb2a, Fuom, Bdh1, Rrp9, Fam3c, Ino80c, Pnpo, Ints11, Mcrip1, Hdgfl2, Zfp11, Phf7, Stkld1, Rps21, Ascc3, Smarcal1, Gne, Bicd2, Mcm8, Kif11, Xk, Wbp1,
Unk, Nr4a1, Dcaf6, Ubl3, Ppa2, Or12j3, Atic, Cop1, Otub1, Bbs10, Pign, Fry, Nup58, Nop53, Chac2, Carnmt1, Vldlr, Ppp1r3c, Filip1, Med14, Bloc1s6, Laptm4b, Cmklr1, Hpse, Eef1akmt1,
Kdm4d, Arid4a, Atp1b2, Ppp1r10, Tmem185a, Ftl1, Castor2, Gphr, Zfp141, Ctdp1, Dagla, Mier1, Fyn, Isca1, Faap20, Fubp1, B4galt1, Soat2, Pced1b, Cgrrf1, Rbm38, Poldip2, Cks2, Kdm4a, Primpol,
Mios, Foxp1, Zfp426, Hmg20a, Prkx, Cyb561a3, Tomm40l, Lpin3, Il4i1, Fam227b, Arhgef12, Pnpla3, Ssna1, Dhdds, Dtx2, H2ac15, Azin1, Glb1l, Prr5, Tbce, Acbd6, Slc60a2b, Vps13a, Cadm4, Nudcd2,
Zfp473, Zfand3, Znrd2, Rad54l, Steap3, Nsun5, Mthfd1l, Npepl1, Mrpl13, Hikeshi, Paqr5, Slc1a5, Rft1, AI854703, Rps24, Ric1, Cyb5a, Mtg2, Trim56, Lima1, Tbc1d8b, Trim59, Prrg4, Ilk, Fuca2,
Cdh24, Zfp740, Socs2, Map3k2, Fam193a, Poc5, Gatm, Srfbp1, Supt20, Abi1, Gm20715, Slc68a1, Rusc2, Rcbtb1, Gnai2, Pym1, Ccdc127, Cmtr2, Atrn, Dctn1, Pagr1b, Gna13, Eif4a2, Arsb, Prkacb,
Rnf113a2, Cox7c, Angel1, Nat10, Derpc, Nicn1, Zfyve27, Uxs1, Trmt10a, Cdk4, Cgn, Chadl, Rabac1, Znfx1, Zfp87, Man1c1, S1pr2, Tmem243, Pus3, Tyw5, Rpp38, Vps72, Slc46a3, Uqcc6, Cks1b,
Bend6, Lratd2, Pten, Whrn, Zc3h12d, Gm20708, Ppp1r2, Cdca5, Lmln, Tspan9, Parp4, Cryz, Ptpn11, Zfp219, Irs2, Lrrc4, Ppp4c, Zfp9, Dcaf8, Abcf1, Garin3, Eif1, Tssk3, Piezo1, Rflnb,
Tomm70a, Fbxo31, Ythdf2, Wdr75, Sap30l, Eif4ebp1, Dmtf1, Fancm, Wdr90, Psmb1, Rasal1, Fadd, Icam1, Trmo, Fdft1, Card10, Fam20b, Pafah1b1, Glcci1, Polr1f, Trp53, Pop1, Map2k5, Cluh, Vps35,
Chst3, Dmtn, Syngr4, Hectd4, Kcnj11, Zfp446, Spdye4b, Lrif1, Bcl11a, Abhd8, Adcy3, Uchl1, Ttc7, Sec24b, Blm, Nckipsd, Tada1, Lamtor3, Prxl2a, Uprt, Dnajc11, Rnaset2b, Mettl21a, Cstf2t, Ptprs,
Nrbf2, Hdac11, Gtse1, Ptpn9, Ccdc186, Gcc2, Brca2, Ptov1, Rpl22l1, Dennd4c, Nt5dc3, Rbm14, Ino80d, Pja2, Hnrnpa3, Fut8, Arl6ip1, Rassf1, Ppp2cb, Slc11a2, Nfat5, Cdkn2c, Sim2, Rnf25, Phactr2,
Sox6, Psma3, Zfp341, Slc25a28, Cimip5, Api5, Sidt2, Rlim, Ndufs2, Spcs1, Map3k7, Slc23a2, Tnnt1, Mbd6, Usp12, Fads1, Ssbp2, Tpm1, Knop1, Dnajc9, Gtf2e2, Grap, Prkca, Sec11c, Aifm1,
Mettl4, Dnajc8, Dnpep, Harbi1, Slc61a1, Tmem65, Zmpste24, Card19, Cog4, Grina, Atp7a, Vasp, Sncb, Stx18, Clptm1, Gramd2b, BC025920, Slc35e2, Phka2, Hacd2, Iws1, Card11, Prdx6, Nmd3, Id2,
Tsr3, Dnajc30, Polg2, Esyt2, Sdcbp, Dpp8, Styxl1, Btbd1, Ubxn7, Alkbh7, Saal1, Cdc27, Tmed3, Cops5, Dnajc5, Sim1, A430033K04Rik, Zpbp2, Mrpl41, Mon2, Hspa12b, Tspear, Igkc, Higd2a, Tctn3,
Noazfp, Cdk1, Zbtb40, Snx6, Setd2, Luc7l3, Lrrc41, Gm42688, Kyat3, Efna1, Cog3, Klhdc9, Safb2, Odc1, Sptbn1, Vma21, Armh3, Cemip2, Mad2l1, Mnat1, Vegfb, Garnl3, Fkbp15, Ece1, Zcchc2,
Rab7, Tkt, Atg14, Cdc45, Efcab11, Rbmxl1, Cdc20b, Itsn2, Pcgf2, Cbl, Fkrp, Ap5m1, Dek, Tex264, Nmi, Golph3l, Fxr2, E2f2, Mmgt2, Brwd1, Taf11, A530084C06Rik, Tnp2, Dus1l, Tmem140,
Arpc3, Ints9, Filip1l, Uba3, Tmod3, Asap1, Apex1, Ifit3b, Zfp438, Copb2, Tprkb, Dbil5, Ndufa13, Rfc5, Gprasp3, Tti1, Vamp5, Eif2s2, Prdm16, Gls2, Frat2, Il21r, Selenok, Dusp1, Aqp11,
Wdr26, Csnk1g1, Ylpm1, Glrx3, Cox19, Ttc34, Ciao1, Lzts1, Man2a1, Tgfbrap1, Tfeb, Srpra, Atp8b4, Rpn1, Dhx16, Appl2, Chmp1a, Taf1b, Retreg1, Rsph3b, Hspa12a, Slx4ip, Dlgap5, Lyzl4, Zng1,
Rasgrp1, Lacc1, Cox5a, Med21, Pter, Mettl22, Ccdc28a, Lpin1, Dnajc27, Mtfr1, Parp3, Zswim4, Chsy1, Fam124b, Itpr2, Elob, Rragc, Tm9sf1, Mboat7, Cwc25, Ccnd3, Mvd, Kank2, Asf1a, Crbn,
Fance, Casp4, Mmp28, Stn1, Cpm, Micos10, Amigo3, Zfp879, Sirt6, Stat5a, Rce1, Ncf1, Ogfr, Utp25, Nhlrc1, Gosr1, Heyl, Mat2a, Taf4, Tom1, Pan3, Snx25, Rrs1, Tsen15, Kctd1,
Msh2, Cabyr, Crlf2, Avpi1, Strip2, Calr3, Suds3, Setdb2, Celf2, Ubap2l, Mfhas1, Fdx2, Nqo1, Dusp28, Ccdc157, Zfp518b, Rp2, Zfp276, Mtrf1l, Smad4, Vipr1, Gsto2, Atp5pd, Pm20d2, Upf3a,
Capn2, Wdr44, Cacna1s, Rufy2, Snrpd3, Hnrnpd, Trappc2l, Atp5po, Lsm7, Purg, Atxn2, Mast1, Kmt2a, 2410002F23Rik, Csnk2a2, Cox7a2l, Slc25a29, Pcbd2, Sirt7, Chtf8, Mroh8, Il7r, B4gat1, Sart1, Larp4
